Organism: Homo sapiens
Source: Enrichr library Rummagene signatures
Set type: gene sets mined from supplementary tables of open-access papers
Resource: https://rummagene.com/

Labelled down (857):
AAK1, AAR2, ABCA7, ABCF3, ABCG1, ABHD17B, ACBD3, ACIN1, ADAM19, ADAT1, ADNP2, ADPRS, AEN, AFF4, AHCTF1, AKAP8, AKAP8L, ALG13, ALG2, ALYREF, AMD1, ANKHD1, ANKHD1-EIF4EBP3, ANKRD12, ANKRD13D,
ANKRD44, AP1G1, APPL2, ARFGAP1, ARHGEF1, ARHGEF18, ARHGEF7, ARID1B, ARID4B, ARID5A, ARIH1, ARL8B, ARRDC2, ASB6, ASB8, ASNSD1, ASXL1, ATF4, ATF7IP, ATF7IP2, ATG16L1, ATG4D, ATG9A, ATOSA, ATP2A2,
ATP2B1, ATXN1, ATXN1L, ATXN7, B3GNT2, B4GALT1, BACH1, BACH2, BAG3, BAG5, BAK1, BAZ2A, BBX, BCAS2, BCL11B, BCL3, BCL9L, BCLAF1, BCR, BHLHE40, BICRA, BIRC3, BMAL1, BRD1, BRD4,
BRIX1, BROX, BRPF1, BRPF3, BRWD1, BTG2, BZW1, CAMK2D, CAPN7, CASK, CBLB, CBLL1, CBLL2, CBX4, CCAR1, CCDC59, CCDC88C, CCNH, CCNL1, CCNL2, CCNT1, CCNT2, CCR4, CD28, CD44,
CD47, CD5, CD83, CDCA4, CDK12, CDK16, CDK17, CDKN1A, CDKN1B, CDKN2D, CDR2, CEBPB, CEBPZ, CELF1, CEMIP2, CFD, CFL2, CGRRF1, CHD1, CHD2, CIRBP, CIRSR, CIZ1, CKAP4, CLASRP,
CLDND1, CLIP1, CLK1, CLK3, CLK4, CLP1, CNOT6L, CNST, COG1, COG3, COPS2, COQ10B, COQ8A, CORO7, CREBBP, CREBRF, CREM, CRNKL1, CRY2, CSGALNACT1, CSGALNACT2, CSNK1D, CSNK1G3, CSRNP1, CST3,
CSTF1, CTC1, CTDSPL2, CTLA4, CTNNB1, CUL2, CUL5, CXCR3, DBF4, DCTN4, DCTN6, DDIT3, DDX17, DDX21, DDX24, DDX3X, DDX47, DDX56, DDX6, DENND10, DENND10P1, DENND6A, DHRS3, DHX15, DHX36,
DHX38, DHX8, DIS3, DMTF1, DNAJA1, DNAJB1, DNAJB6, DNAJB9, DNTTIP2, DOCK10, DPM1, DPP8, DUS3L, DUSP11, DUSP2, DUSP5, DYNLT1, DYRK1A, EAPP, EHBP1L1, EIF1, EIF1AD, EIF1B, EIF2AK3, EIF5,
ELF1, ELF2, ELMO1, ELOA, EML4, ERCC3, ERCC5, ETF1, EXOSC9, EZR, FAM133A, FAM133B, FAM177A1, FAM193A, FAM193B, FAM53C, FAM76B, FANCA, FASN, FASTKD5, FBXL12, FBXL3, FBXO11, FBXO28, FBXO3,
FBXO33, FBXO34, FBXW7, FCER1A, FCHSD2, FEM1B, FEN1, FHIP2B, FNBP4, FOSL2, FOXJ3, FOXK1, FOXN3, FOXP1, FRAT1, FRYL, FTH1, FURIN, FZR1, G3BP2, GABARAPL1, GABARAPL3, GADD45A, GADD45B, GATA3,
GCC1, GCC2, GET4, GIGYF2, GMEB2, GNA13, GNAQ, GOLGA7, GOLT1B, GOSR1, GPATCH8, GPCPD1, GPN2, GPR132, GPR174, GPR18, GPR183, GRPEL1, GSPT1, GSTM1, GSTM5, GTF2B, GTPBP1, GTPBP4, HAUS2,
HAUS3, HBA1, HBA2, HBB, HBD, HBP1, HDAC10, HECTD1, HERPUD1, HIF1A, HIP1R, HIPK1, HIVEP1, HLA-DQB1, HLA-DQB2, HMGB2, HNRNPH1, HNRNPLL, HSH2D, HSPA13, HSPA9, HUS1, ICOS, IER2, IER5,
IFNGR1, IFRD1, IGLL1, IGLL5, IKZF5, IL11RA, ING3, INO80, INSIG1, INTS12, IP6K1, IREB2, IRF1, IRF2BP2, IRS2, ISCA1, ISG20L2, ITPKB, JADE1, JAZF1, JCHAIN, JMJD1C, JMJD6, JOSD1, JUN,
JUND, KANSL2, KAT6A, KAT7, KBTBD2, KCNQ1, KCTD5, KDM2A, KDM3A, KDM3B, KDM6A, KDM6B, KHNYN, KIAA1143, KIF22, KIF5B, KLF10, KLF11, KLF12, KLF16, KLF2, KLF3, KLHL24, KLHL28, KMT2E,
KPNA4, KRAS, KRR1, KRT1, LAMTOR3, LAPTM4A, LEMD3, LEPROTL1, LIMK2, LITAF, LLPH, LMBR1L, LMNB1, LPAR2, LRIG1, LRRC37A, LRRC37A2, LRRC37A3, LRRC37B, LRRC59, LRRC8C, LUC7L, LUC7L3, LYPD3, LYST,
MAD2L1BP, MADD, MAFK, MAML2, MAN2A2, MAN2C1, MAP2K7, MAP3K1, MAP3K14, MAP3K3, MAP3K8, MAP4K4, MAPK1IP1L, MAPK8IP3, MARCHF6, MBIP, MCPH1, MDM2, MED13, MED13L, MED15, MED17, MED30, MED6, MEF2D,
MEPCE, METRNL, METTL16, MEX3C, MGAT4A, MGAT5, MIDEAS, MIDN, MIEF1, MIER1, MIS12, MOAP1, MOB4, MPHOSPH10, MPRIP, MRFAP1, MRFAP1L1, MRM3, MRPL44, MRPL47, MSL2, MTERF4, MTFP1, MTHFD2, MTMR6,
MUL1, MXD4, MXI1, MXRA7, MYADM, MYO15B, MYO9B, MZB1, NAA50, NAMPT, NBEAL2, NCOA3, NCOR2, NDE1, NDEL1, NDRG1, NECAP1, NFE2L2, NFKB2, NFKBIA, NFKBIZ, NFRKB, NGDN, NGRN, NINJ1,
NIP7, NIPBL, NLRC5, NLRP1, NOL11, NOL4L, NOP58, NR1D1, NR1D2, NR3C1, NR4A1, NR4A2, NRBF2, NSMCE3, NSRP1, NUFIP2, NUMA1, NUP153, NUP54, NXF1, NXT1, ODC1, OGA, OGT, OSBP,
OSER1, OTUD1, OTULINL, P2RY10, PAFAH1B1, PAFAH1B2, PAG1, PAN3, PARP6, PASK, PCF11, PDE4B, PDE4D, PDP1, PDS5B, PELI1, PER1, PFKFB3, PGGHG, PGRMC2, PHAX, PHC1, PHC3, PHF12, PHF21A,
PHF3, PHF5A, PIAS1, PIK3CA, PIK3CD, PIK3R1, PIK3R5, PILRB, PIM3, PIP4K2C, PIP4P1, PJA2, PKD1, PLA2G6, PLAA, PLCB2, PLCD1, PLEKHA2, PLK3, PNN, PNO1, PNPLA2, PNPLA8, POLR2D, POLR3E,
PPARD, PPIF, PPIG, PPM1A, PPM1B, PPP1CB, PPP1R15A, PPP1R15B, PPP1R16B, PPP2CA, PPP3R1, PPP4R3A, PPP6R3, PPTC7, PRDM2, PRKCQ, PRNP, PRP4K, PRPF38B, PRRC2C, PSMD12, PTAR1, PTGER4, PTP4A1, PYROXD1,
QRICH1, R3HDM2, RAB11FIP4, RAB14, RAB1A, RAB21, RAB30, RAB5A, RAB8B, RABGGTA, RAE1, RALGDS, RAP2C, RAPGEF1, RARA, RB1CC1, RBBP6, RBM12, RBM18, RBM25, RBM27, RBM33, RBM38, RBM39, RBM5,
RC3H2, RCE1, RCL1, RELA, RELB, RERE, REST, REV1, REXO1, RFC1, RFFL, RFNG, RGCC, RGS1, RGS2, RHOG, RHOT2, RILPL2, RIOK3, RIT1, RNASEH1, RNF125, RNF126, RNF139, RNF145,
RNF149, RNF19A, RNF19B, RNF25, RNF38, RNF4, RNF6, RNMT, RO60, RORA, RPF1, RPS26, RPS26P11, RRM1, RRN3, RRN3P2, RSF1, RSRC2, RUNX3, S1PR1, S1PR5, SAMSN1, SAP30BP, SAR1A, SART3,
SAT1, SBDS, SBNO2, SC5D, SCAF8, SDCBP, SDE2, SEC14L2, SEC24B, SEC62, SECISBP2L, SELENOK, SERINC1, SERINC5, SESN3, SETD1A, SETD1B, SETD2, SETD5, SF1, SF3B1, SFI1, SFPQ, SFSWAP, SFXN1,
SGSH, SGSM2, SGTB, SH2B3, SIAH2, SIK1, SIK3, SINHCAF, SIRT1, SKI, SLC12A6, SLC16A3, SLC20A1, SLC25A28, SLC25A36, SLC2A1, SLC2A14, SLC2A3, SLC38A2, SLC3A2, SLC5A6, SLC7A5, SLU7, SMAD3, SMAD4,
SMAD7, SMC3, SMCR8, SMIM15, SMNDC1, SNN, SNRK, SNRNP35, SNRPA1, SNW1, SOCS3, SP3, SPATA13, SPEN, SPPL3, SPTBN1, SPTY2D1, SREBF1, SRP68, SRRM1, SRRM2, SRSF11, SRSF2, SRSF3, SRSF6,
SRSF7, SSH2, STAU1, STK4, STX11, SUPV3L1, SYAP1, SYS1, TACO1, TAMALIN, TBC1D15, TBC1D2B, TCERG1, TCP11L2, TDG, TENT4B, TENT5C, TERF2IP, TFAM, TFG, TFIP11, TFRC, TGFBR2, TGFBR3, TGIF1,
TGIF2, THAP7, THRA, THRAP3, THUMPD1, THUMPD3, TIAM1, TIMM10B, TIMM17A, TIPARP, TLE3, TLK1, TLK2, TM2D2, TM2D3, TMCC1, TMED7, TMED7-TICAM2, TMEM131L, TMEM245, TMEM259, TMUB2, TNFRSF10A, TNFRSF10B, TNFRSF10C,
TNFRSF10D, TNFRSF25, TNIK, TNK2, TNRC18, TOE1, TOR1AIP1, TP53BP2, TRA2B, TRAF1, TRERF1, TRIM13, TRMO, TRMT10C, TSFM, TSG101, TSPYL1, TSPYL6, TUBA4A, TUBB4B, TUBGCP6, TUT4, TWF1, TXNDC11, TXNDC5,
TYW1, TYW1B, UBASH3B, UBE2B, UBE2H, UBE2S, UHRF2, UPF1, USF1, USP15, USP16, USP22, USP3, USP36, USP38, USP7, UTP23, UTRN, UVRAG, VAMP1, VAMP2, VAMP3, VIRMA, VPS26A, VPS37B,
WBP11, WDR20, WDR33, WDR43, WDR45B, WDR48, WDR74, WHAMM, WTAP, XAB2, YIPF5, YJU2, YJU2B, YLPM1, YPEL5, YTHDF1, YTHDF2, YTHDF3, YWHAG, ZBTB10, ZBTB17, ZBTB18, ZBTB7A, ZC3H12A, ZC3H12D,
ZC3H13, ZC3H7A, ZEB1, ZFAND2A, ZFAND5, ZFP36, ZFP36L2, ZFP91, ZFR, ZMIZ1, ZMIZ2, ZMYM2, ZNF207, ZNF24, ZNF274, ZNF3, ZNF317, ZNF362, ZNF394, ZNF395, ZNF622, ZNF639, ZNF644, ZNF687, ZNF800,
ZNF830, ZNFX1, ZRANB1, ZSCAN18, ZSCAN25, ZXDC, ZZEF1

Gene list: PMC4636226-pone.0141171.s004.xls-Genes Down mRNA-Unnamed 12
Study: PMC4636226
